Factor: Sgf11 (SAGA associated factor 11kDa) (part 2 of 2)
Species: Drosophila melanogaster
Database: GTRD 18.06
Method: at least one ChIP-seq meta-cluster of the factor in the promoter, -1000 to +100 bp from the transcription start site

Bound genes, continued:
CG15308, CG11617, eyg, HINT1, CG3430, CG12182, CG2701, BNIP3, Wee1, CG2202, CG12974, pug, Abcd1, Lpt, Bet3, CG7484, Enoph, Pi3K68D, CG8788, Phf7, RpL23, Sxl, CG6094, Helz, eIF4G2,
CG15317, Sps1, Sf3a2, Plap, bcn92, mei-W68, FBgn0259979, mir-982, CG2186, tRNA:Glu-CTC-2-2, ctrip, CG2852, Roc1a, NaCP60E, lncRNA:CR44918, Tpc1, cert, CG3107, ND-PDSW, nesd, Nipped-B, Cdc50, CG31493, CG8861, snoRNA:291,
noi, nonA, snoRNA:Psi28S-3342, Upf2, CG34033, CG2006, CG7707, tRNA:iMet-CAT-1-5, Arp10, FBgn0001974, Dyrk2, RpL17, Rap2l, Egm, SERCA, FBgn0040237, fl(2)d, Trx2, Pp2A-29B, Sply, mir-4962, Adf1, Efa6, CG7785, Yip1d1,
Nadsyn, Ranbp16, CG31457, snRNP-U1-C, cpa, frj, CG5004, CG11109, ScpX, Roc2, crn, mir-11182, Obp47b, CG18259, me31B, thr, CG17776, Acbp1, Rbbp5, BthD, Edg84A, eIF2Bbeta, CG7326, CG15771, CG18048,
CG10347, CG17490, Tim17b1, Sry-alpha, CG32756, bchs, Cmtr1, FBgn0086082, CG31908, Cyp40, Vha26, CG13531, CG1847, kud, CG33155, beta-PheRS, Naa20A, goe, CkIIalpha-i3, mbm, bai, RpL26, Kpc2, CG4854, Orc2,
mRpL40, c12.1, CG11095, D19B, Hecw, E2f1, Ten-a, CG32795, RpS6, Aladin, Dph4, CG16952, RpL34a, daed, fab1, ttm50, lawc, lncRNA:CR44536, DIP2, Tim23, IntS8, Rab2, PIG-B, mats, Sf3a1,
NUCB1, CG42391, CG14220, Pgant5, Rpt3R, CG12375, Raf, CG2246, PolD3, CG8010, CycD, CG2926, CG17721, spoon, mrj, CG5126, Ing3, CG11699, NFAT, CG8944, ArfGAP3, SCCRO, PolZ2, CG6425, AP-1sigma,
CG5276, dj-1beta, Rpn13, polo, bc10, lncRNA:CR45297, Mad, CG3764, Mob2, Npc1a, sloth1, Dip-C, eEF1delta, Mat1, rux, CG9795, hyd, c11.1, Sec13, p53, asRNA:CR45612, RpL12, wcd, Dph2, UQCR-14,
ena, Mcm7, Glg1, CG12213, CG14200, Pep, grp, mgr, FBgn0030170, snoRNA:Psi28S-3308, CG13192, BOD1, CCT7, PIG-Q, CG4404, Cont, Dp, CG34396, Pcyt1, sds22, Pfdn5, CdGAPr, RNaseZ, CG14971, vis,
Socs44A, CG15517, CG9171, mthl15, TTLL12, glo, CG10286, Usp7, Prp40, CG42806, CG30076, ND-B14.5A, FBgn0031821, Polr1D, msk, twit, CG13005, CG13775, CG5174, lncRNA:CR44831, Fancm, ND-23, cic, LIMK1, Rbf,
CG9380, atms, Sar1, CG9662, Sur-8, Pde11, SppL, yrt, CG1951, CG10171, PIP4K, Pdss2, Bub1, RpLP0-like, CG14860, snRNA:U6:96Ab, CG7881, Hrb27C, CG5355, Odj, Magi, Rpt3, emc, Irp-1A, FBgn0014002,
CG3698, mbf1, bbc, CG34334, CG18659, CG11180, Npc2a, Patronin, CG33722, lncRNA:CR43887, osa, MFS17, RpL27A, CG6650, Cul4, tRNA:Glu-TTC-1-5, CG4452, Rala, Ns2, ewg, Swip-1, lncRNA:CR44338, CG3529, CG2931, CG3448,
CG5339, PpD3, Pex12, ZIPIC, CG3165, lncRNA:CR45340, tzn, Gapdh1, lva, CG4887, Hil, Pabp2, sut1, CG1407, ytr, RpL36A, CG9917, CG8149, CG1172, Nup98-96, Veneno, CG2310, BubR1, cana, CG6073,
RYBP, GstO1, CG15561, snoRNA:Or-CD11a, fmt, LysB, Tango10, Hsp68, RpL7, CG9098, geminin, Tsp47F, CG9663, CG11267, fra, Deaf1, CG1416, CG9067, Rab39, CG14435, CG3527, CG9302, CG9175, CG5274, pira,
Pgi, HP5, CG43191, wek, asRNA:CR43957, nej, Nubpl, dod, fs(1)K10, CG4174, snoRNA:U49:66Db, FBgn0263740, snoRNA:Me28S-U2134b, CG30389, Megf8, CG30338, CG6999, Orc3, wac, CaMKII, CG4440, CG9467, CG9328, RpS15, CG30103,
tsu, CRIF, pan, CG33298, Syx13, Ravus, Hem, Gga, Cpsf160, CG17977, Asap, Prp39, MAPk-Ak2, Eip63E, asRNA:CR44989, Psa, Zdhhc8, mir-3645, Kdm5, CG15362, CG4598, CG3744, hang, tyf, tw,
Myo81F, scrib, CG31688, Tim8, Patr-1, Nct, snoRNA:Psi18S-1086, Pgant6, stmA, CG2685, Adss, Bka, Hus1-like, EMC6, l(3)73Ah, Pcif1, MSBP, lncRNA:CR44662, myo, form3, Xe7, MetRS, dos, Cyfip, CG1523,
CG10628, CG17768, HtrA2, Rcd-1, Mocs2B, dob, cl, eIF2Bepsilon, eIF3b, dmpd, tgo, ND-49, Sin3A, Aps, snoRNA:Me18S-A1576, CG31100, CG31800, Trmt6, Pdhb, CG9705, bdg, CG3420, CG8306, wdb, Nmnat,
CG13501, CG17734, ebo, Sqor, CG4968, chm, MCTS1, sra, ova, Syb, tum, CG45100, asRNA:CR11538, CG34345, kin17, Cks30A, AP-2alpha, mof, AdipoR, FBgn0028336, Taf2, Kdm3, CG2712, apolpp, Rad51D,
CG5131, mrn, asun, Larp7, Ets96B, par-1, Smg5, FBgn0264751, Rrp46, Dbp73D, CG32280, EcR, Der-2, Jupiter, CG42568, PheRS-m, Pym, CG15279, Aptx, Pkc98E, CG1677, Ets97D, Irc, CG14478, mod(mdg4),
CG4502, TfIIA-S, Haspin, Cubn2, unc, lncRNA:CR44209, FBgn0053199, RpL13, RhoBTB, CG31922, Srp14, snoRNA:Me18S-C1366, Wdr62, JMJD4, CG1812, asRNA:CR43933, Ant2, Gmd, CG34007, CG12576, CkIIbeta, plum, CG6340, CG11777, CysRS,
DEF8, CG3817, Myo31DF, Ku80, dlt, RpL6, Orc5, CG8312, SelR, Cul3, Golgin97, ifc, Plod, jing, Nle, Son, Sse, CG1544, Trmt61, Top3beta, Brf, CG8668, CG4622, CG33177, ATPsynB,
Kdm4B, COX5A, CG6729, Pli, Psn, Mef2, Socs16D, Su(var)2-10, Tti1, rasp, CG4238, GPHR, CG8613, mr, MFS18, Mvb12, vg, norpA, CG11333, CG17207, v, Rab6, Snx3, RpL31, CG9346,
Rubicon, CG7065, CG9150, GlnRS, SmE, FBgn0259705, bsf, raptor, Cnot4, GMF, Kap-alpha3, Tpst, mdy, Ip6k, CG12948, CG7963, Chd1, FBgn0261014, udd, CG42536, disp, blp, Sin1, FBgn0265434, Mtpalpha,
Vps16A, CG2909, CG8036, Evi5, san, CG8321, mRpL37, CG3847, beta-Man, viaf, Vps8, hng1, mRpS18A, CG13807, pkaap, CG7600, CG31516, Las, bin3, CG17816, TfIIA-L, CG12075, cactin, PGAP5, CG10375,
CG5674, Zir, Cdk12, CG3226, FBgn0058178, eIF2A, Kpc1, CG9752, aft, Alms1a, CG32814, CG13339, CG7246, FBgn0001981, Tmf, CG7943, bou, CG13551, Fancl, Actn3, Elp1, Dus3, MICU3, CG3558, CG17636,
CG15025, orion, EMC4, milt, Acf, CG17562, asRNA:CR44375, CG6005, RpL40, roq, Ars2, gkt, rad50, mip130, Arpc1, CG6928, lncRNA:CR45339, CG16736, Hmbs, neb, CG6083, CG14645, CG4678, CG4860, CG6420,
Dr, VhaAC45, CG1344, waw, enok, RpL36, CG9135, CG9018, CG34376, GluProRS, sloth2, BtbVII, Wdfy2, BBIP1, Reg-2, CG8635, CG16935, Hers, Glyp, tra, His2Av, Manf, H, CG11367, elm,
CG18213, Sym, Prosbeta1, gpp, Jon25Bi, scra, GlcT, gammaSnap2, l(2)05714, CG18549, CG12863, CG3437, Rab14, Arp2, Pex10, Rpt5, CG32590, FBgn0015393, CIAPIN1, Etfb, CG1647, CG32573, RIOK2, ACXD, RpS10a,
ca, HDAC4, CG31126, mRpS17, CG3679, fbl, Sf3b2, Prosalpha3, Mdh1, Rad60, RpL39, Cox17, Pat1, CG17078, Arl6IP1, VhaM9.7-b, mib2, Mur2B, Ublcp1, Nxf3, caz, Sirup, CG11409, anne, Debcl,
FBgn0052226, ens, mtSSB, lncRNA:CR44773, Lnpk, Arp53D, CG44286, Spt7, RpS13, asRNA:CR44030, CG13921, RpL7A, CG31915, hrg, CG9948, conv, CG34244, wake, CG17364, RpL34b, CG4806, MBD-R2, CG8927, dco, wap,
solo, Cdk1, Bap55, CG15930, CG17528, Torsin, pcx, Uck, ncm, Rab27, cutlet, grh, ND-MWFE, CG7139, CG14712, Taf8, mld, PpV, CG43066, mthl10, Psf3, Secp43, Vps11, Ugt316A1, clu,
mtgo, mdu, asRNA:CR45139, NaPi-III, Nsun2, CG42360, Hr78, CG4294, ACC, Rpn12, bigmax, lncRNA:CR44805, eIF4G1, Tnpo, Ent2, Trl, ATPsynO, CG5516, CG10803, CG4338, CG5946, CG13077, lncRNA:CR44895, Septin4, CG16903,
CG14104, CG8289, CG16986, CG9399, CG15525, FBgn0259704, GCS1, lncRNA:CR33963, FANCI, shrb, snoRNA:Me28S-G2173, spas, Fmr1, Rrp5, CG30428, eRF3, Fuca, Nurf-38, CG13014, exd, CG7564, CG15891, Syn1, Gk2, Fen1,
RfC38, CG14223, yki, CG15916, mir-4918, mTor, CG11788, lncRNA:CR44068, RtcB, IKKepsilon, beta-Spec, lncRNA:CR45473, CG31301, Prp8, CG8379, Sirt4, Galphas, CG10283, CG10333, CG7289, ND-15, lncRNA:CR44392, Pex1, CG9641, LysRS,
sav, CrebB, Setx, Tm1, CG7322, spdi, ND-B12, CG1703, Pop5, CG42637, sip3, CG12010, CG3358, CG12081, Pi3K92E, Fnta, CG34001, frtz, spn-B, Alg9, CG30105, Cdk4, MrgBP, Sptz, Rok,
CG11030, bs, CG7849, Nup50, Vps35, CG6282, Mur11Da, CG8326, ro, lncRNA:CR46006, FBgn0029899, mir-8, nero, mir-995, CG14803, Smug, mRpL52, gig, CG42553, Agpat1, Cdc14, alpha-Cat, T48, RpS20, aus,
Phb2, mts, Chrac-16, snoRNA:Me28S-G3255a, Coq2, B52, CG12299, Spase22-23, Ube3a, tej, SMC1, Prosbeta6, XNP, ago, Piezo, CtsK1, Tango6, Sema1a, snoRNA:Me28S-C2645b, snoRNA:Me28S-A774a, lncRNA:CR46257, MAN1, asRNA:CR43609, SLIRP2, barc,
Nup58, Nhe3, FBgn0021818, Srp54k, snoRNA:U14:30Ea, FeCH, pll, Pif1B, CG7460, Tudor-SN, CG32161, Gyf, CG4553, lncRNA:CR45433, ap, bsk, CG14411, gukh, mRpS11, Dd, Prosbeta2R2, pcm, vtd, CG7903, Drat,
tRNA:His-GTG-1-3, Mob4, krz, CG13625, Exo84, GatB, asRNA:CR45928, CG11089, Rb97D, CG10600, CG16711, AnxB9, Src42A, velo, N, eEF5, Tep3, CG15435, Vap33, l(1)G0289, Ent1, Su(var)3-7, snoRNA:Me28S-U3344a, lncRNA:CR45463, CG2225,
CNBP, kto, DPCoAC, Usp10, nonC, Dhod, CG7650, CG2614, AGO2, CG33465, Ehbp1, CG9386, Ugalt, RanBPM, CG9044, mRpL4, CG12012, bsd, CG34005, Rbcn-3B, Cfp1, CG14671, Chi, CG4424, tRNA:Glu-CTC-2-1,
shams, Dronc, CG11523, CG8155, CG5653, Serinc, Ahcy, gwl, eIF4A, Lap1, CG31717, Bx42, Agpat4, CG1636, RpL23A, Axn, lmgB, Hmt4-20, CG7148, tank, Anp, GLaz, Snx6, CG5757, Nnf1a,
Uhg8, INPP5E, cpo, alien, Csk, snoRNA:Psi28S-1232, RNaseX25, NELF-B, eco, CSN8, CG10903, Coa7, shot, Wdr59, mRpL35, betaCOP, RpLP2, Liprin-beta, FBgn0259234, Usp5, CG15160, LanB1, CG2211, Brr2, Fibp,
RpS16, CG18749, CG6230, CG42340, Vha36-1, CG8128, CG14805, Doa, Lst8, ssp, CG12061, Nbr, CG33062, DNAlig1, Atg16, Arms, Nep1, tRNA:Phe-GAA-1-4, Sod2, CG10466, CSN4, asRNA:CR44169, egl, HisRS, lncRNA:CR44092,
mus301, ND-13B, snoRNA:Psi18S-920, CG8726, CG11811, boi, mRpS29, CG5885, CG8176, dpr2, SAK, CG43783, CG8079, Atox1, Kul, asRNA:CR45009, snoRNA:Dek-a, CG4612, scu, FBgn0044510, brv3, p, CG15439, lncRNA:CR44727, alpha4GT1,
bwa, CG2694, CG31021, Tmem63, CG10646, slim, ci, kuz, CAHbeta, Hacl, egg, CG33679, CG34015, CG4984, lgs, CG11779, eff, Nepl8, lncRNA:CR45471, wus, NTPase, lark, Nup93-1, CG7006, Sec61alpha,
COX7AL2, Pgant7, mthl9, Clic, Adar, CG15141, lncRNA:CR33942, CG17219, Sec16, Cp110, Bem46, Usp1, Crtc, rhea, CG17493, CG14322, Tmtc3, CG9426, Sec3, CG11170, CG6592, CG33981, m-cup, Cse1, Xbp1,
CG9240, cyr, CG4022, CG17065, msl-2, sordd1, su(w[a]), dtn, tRNA:Trp-CCA-2-6, Rgk1, Got2, CG16721, CG8209, pds5, CG15536, Dus4, CG12391, CG4293, CG6693, TORIP, Polr2C, Tes, Snx16, CG5273, CG14762,
Keap1, dpr14, Septin5, 14-3-3zeta, CG3634, Rsbp15, CG3740, put, pbl, CG7332, Myd88, alph, Pp1alpha-96A, CG15641, CG32318, Snp, Nelf-A, snoRNA:Me28S-G3081a, Fancd2, Past1, pr, Sbds, Ice1, TrpRS, tRNA:Phe-GAA-1-5,
CG11076, phtf, RpS8, CG11882, sle, rdgBbeta, Polr2D, CG5902, RpS25, Nup54, Art4, snoRNA:Psi28S-2444, Ccdc114, CG12851, hook, gny, CG13692, ScsbetaA, Acer, Pef, Rilpl, CG18731, CG34288, Atac3, Psi,
CG6345, Ptp61F, CG10660, Yeti, CG10914, dock, ush, Dpit47, trr, nsl1, slv, CG31798, Moca-cyp, Act42A, CG10984, CG3632, CG10137, Mst85C, CG7692, Agpat2, Ir31a, Ric, Calr, GlcAT-I, kri,
lncRNA:CR44715, Mkrn1, Mpp6, tsr, CG14667, l(1)G0320, mei-217, RabX6, CG6761, fs(2)ltoPP43, Dhps, Wdr37, CG14450, Rab40, CG12395, CG8195, CG6878, CG31928, osi, Ccs, Neos, HP1b, CG8230, Mtp, CG7168,
CG4570, CG9849, RpL38, ko, tra2, Cerk, FBgn0032361, CG5555, lmgA, CG14610, HDAC6, CG42306, Tnks, subdued, Ttd14, CG9853, kek4, CG14130, Npl4, sp3, Atat, CG2906, snoRNA:Psi28S-2562, IscU, Taldo,
Hira, D19A, ND-19, DCTN1-p150, Scamp, Khc-73, Stat92E, lds, bonsai, Dh44, CG12713, CG43759, PrBP, Sas-6, Ssb-c31a, RNF220, ppan, Fatp1, Tango5, CG16888, btn, CYLD, asRNA:CR44793, a10, CG11597,
CG3408, vih, CG34132, InR, Acsx2, Aatf, lncRNA:CR45181, CG7997, Polr2A, Trs23, Charon, Ifrd1, Non1, CG3040, RpS26, tRNA:Ala-CGC-1-2, aurA, Vps51, meigo, Prip, CG31122, wkd, CG11050, Phm, GatC,
Paip2, snoRNA:Me18S-C1096, CG5498, CG10479, CG30161, CG15465, CG10232, Spx, RpS24, CG13917, IFT57, unk, HemK1, CG8617, CG17292, Leash, Nprl3, lncRNA:CR45212, CG7872, Npc2e, CG12107, Pp2C1, eEF1beta, Arpc4, Smyd5,
asRNA:CR45895, lncRNA:CR41257, Sf3b1, CR33221, Slh, Reck, Slmap, Cap-H2, inaE, Abp1, GNBP3, Rtnl1, strat, CG8142, Arl8, Rbp1-like, Pmvk, CG10098, CG17746, Apl, snoRNA:Psi18S-1295, mei-38, Dref, Golgin245, Fign,
IleRS, CG3552, CycG, P5CDh1, Art1, SmD2, Pus1, Hel89B, MESK2, jumu, Phae1, Eip75B, IBIN, Arf1, CG15544, CG9674, CG12155, CG17343, asRNA:CR43470, CG9300, mRpL12, IFT43, Obp93a, Gdi, Paip1,
Trax, tef, Nup44A, asRNA:CR45682, ArgRS, Nab2, CG17327, Trp1, Mlc-c, CG13893, CG12746, l(2)k10201, CR43727, Orc6, CG17625, Ccm3, PolE4, pon, CG33111, CG5793, l(3)76BDm, RpL37-1, CG9577, Naxe, snoRNA:Me18S-G1620,
CG7394, shi, Ank, dmrt93B, EMC2B, CR33222, mTerf5, RpS15Ab, I-2, skd, chk, mRpL47, Dp1, flfl, hd, FBgn0267912, CG7101, bug, Mpc1, CG8281, colt, CG6766, Sema2a, mRpL1, CG11456,
RpL19, Ufl1, Nup93-2, Rs1, CG14657, CG33095, CG34140, cav, Nsf2, RIC-3, Bin1, CG10038, lncRNA:CR46119, CG8915, bic, fwd, CG2182, CG1317, CG1486, mdlc, CG14966, CG11857, Tao, Mettl14, Aldh-III,
ATP6AP2, CG42353, Set2, phol, Sap130, lncRNA:CR43130, Nasp, EndoB, CG10809, mRpS14, fln, pre-mod(mdg4)-AA, TpnC73F, side-II, lncRNA:CR44463, Polr2E, MED14, Urod, dao, CG33096, smo, yellow-f2, EloB, CG3223, CG33170,
CG6144, CG1371, Tmem43, pall, CG4042, mi, Incenp, asRNA:CR45481, Mfap1, CG14795, stx, PIG-L, Vps36, PIG-V, RpL32, CG11123, Eb1, spag, Vps33B, CG44532, lncRNA:CR44084, unc-104, Tim10, Shrm, CG8818,
Ccdc58, CG9485, Cnb, Vm32E, bam, Jasper, Cap-D2, Crag, SH3PX1, CG31279, eRF1, Cf2, CG18596, asRNA:CR45891, C3G, twr, PPP4R2r, Alp1, levy, vir, Wdr92, CCT6, ssx, gb, Atg13,
Meics, Usp47, sno, Clc, PICK1, sicily, Ncoa6, tyn, CG10561, l(2)k09022, Mrm2, CG46281, Vamp7, lncRNA:roX1, lncRNA:CR45267, Taf9, RpS21, CG42271, Jra, PolrMT, CG11593, CG12159, CG33626, gro, CG4927,
Cbp20, CheB93a, CG3156, asRNA:CR44367, grn, rempA, Grip71, CG10939, SkpA, dmt, mia, asRNA:CR43786, bys, FBgn0082953, Rip11, Usp15-31, CG17486, CG31974, CG2201, CG31368, CG14043, POSH, Flad1, hts, ec,
flw, Madm, yps, trx, CG42554, Prestin, Caf1-55, CG33770, wg, Bulli, Fas1, CG46280, snoRNA:Irbp-a, Lipt2, Srp19, Nop10, Cep97, Rcd5, Ufc1, Ras64B, CG6051, Eaf6, nan, CG10516, rg,
Pif1A, Rbf2, CG13148, robo1, beag, CG11417, Rab30, ND-MLRQ, CG10340, CG1902, sff, CG10927, Hrb87F, Gprk2, SecS, Cog4, MED28, Sap-r, CG6470, Ptp10D, Invadolysin, ash1, Zip102B, mh, bdwf,
mkg-p, Gp150, CG11168, CG3085, CycB, CG13667, pyd, PIG-N, QIL1, OXA1L, CG8089, CG6951, asRNA:CR46070, CG8578, CG33169, S6kII, CG6465, Gbeta13F, SWIP, CG40191, crp, UQCR-C1, lncRNA:CR44127, Tsp42Ee, Use1,
Pnn, MnM, Polr2J, GstD11, Rab35, Roe1, flr, Surf4, lobo, rictor, her, snoRNA:Or-CD11c, retm, qin, Graf, xit, CG16868, ATPsynF, Unc-115a, p24-1, RluA-1, NANS, CycK, CG10353, Rnb,
CG1910, osp, CG13630, asRNA:CR44368, CG11555, prage, Ufd1, ms(3)K81, Asator, CG8478, Ythdf, Prp6, CG14285, lncRNA:CR45478, SMSr, CG3815, Pfrx, CG1265, Pngl, PIG-H, Mcm5, tRNA:Trp-CCA-2-4, vimar, Pp4-19C, CG4360,
robo2, RhoGAP19D, CG13609, Fit1, Nemp, prtp, CG13373, CG6325, dgrn, wdn, Txl, angel, vls, RecQ5, CG10949, CG2921, nxf2, CG3609, spn-E, kst, Prtl99C, CG5808, CG30096, lncRNA:CR45717, l(2)34Fd,
Mi-2, trh, CkIIalpha, x16, Pal1, cta, Uev1A, Sgf29, ZAP3, Zip99C, CG8611, CG42724, CG5569, CG12316, Pxt, CG1943, M6, His4r, Ptpmeg, CG32428, rtv, Gbeta76C, RpL21, Trf4-1, Nadk1b,
CG17648, Ns1, Bub3, Plp, mop, Zwilch, CG30373, asRNA:CR45969, CG14442, Prosbeta7, mu2, YL-1, CG11970, bocks, Mad1, Mnn1, ntc, PolA2, OstDelta, Tom20, CG2993, Syx18, CG32533, Not3, polybromo,
lncRNA:CR45444, Hsp70Ba, lncRNA:CR44759, CG43736, g, CG3777, CG32313, Itgbn, CG7945, asRNA:CR45874, Klp10A, RhoGAP15B, Tsr1, Uxt, Sbf, mRpS30, CG9578, Dpm2, CG3308, ox, timeout, orb2, Socs36E, homer, Naa40,
chico, CG8135, CG2691, SCaMC, mam, CG11200, Uhg2, CG17681, Meltrin, RhoGAP92B, Ndc1, CG17068, CG2991, gzl, msps, Tasp1, CG31229, mei-218, Ski6, RpL11, CG14036, CG4049, dia, Parp1, CG42697,
REG, Prat, mod, psidin, Hsc70-4, dgo, Rpn11, RagC-D, RNASEK, CG42740, mir-303, Ge-1, La, Rbp1, CG5114, CG17233, asf1, Ppt2, Tango2, sw, Not1, lectin-28C, CG7824, Ssl1, RpL30,
Dhc36C, DnaJ-60, CG15742, Wbp2, PPP1R15, drk, CG5721, CG1575, Taf12, CG6685, Nup37, Reps, Usp39, lncRNA:CR45187, Rpp20, CG10512, ND-MNLL, Nipped-A, CSN6, lncRNA:CR45475, mmy, fz4, CG10055, Smyd4-1, NLaz,
Cdep, IKKbeta, ND-B8, Rhau, CG11398, CG33958, Su(Tpl), egh, eEF1alpha1, RpS27A, CG17683, sta, Vps52, CG10418, mbc, Cyp12b2, Skp2, CG14647, ERp44, mEFTs, su(sable), CG4332, CG9630, cindr, Ada2b,
TfIIEalpha, Polr3D, Exn, Kap3, Oga, Hydr1, DCTN5-p25, CG13484, Mic26-27, Epg5, mst, Cadps, esc, Spps, Sec61gamma, Gp210, upSET, snoRNA:Me28S-U2134a, CG4951, CG8420, simj, CG1582, unc-119, mRpL10, dlg1,
arr, RhoGEF3, Chpf, Atg1, mRpL17, Tfb4, Ing5, nrv2, Tim9b, Remo, RhoGAPp190, CG17660, tinc, mRpL42, caps, Nmt, CG4627, Smurf, WASp, Klp31E, mtd, CG13344, Marcal1, Ack, CG10616,
Bx, eIF2alpha, CG3776, Gpat4, snoRNA:Or-aca2, THG, Cyt-b5, CG45086, Rab10, CG7518, CG31036, SCCRO3, CG11122, His3.3B, iPLA2-VIA, CG11608, pre-mod(mdg4)-H, Mrtf, Hsp60A, CalpB, CG15812, Uhg5, Lim1, moi, CG3224,
CG1116, VhaAC39-2, CG33116, CG10866, CG12016, CG17650, CG10465, CG5214, DCAF12, CG4281, CG31637, pre-mod(mdg4)-B, asRNA:CR42254, CG8188, CG45263, CG31109, ND-30, Sry-delta, Cap-G, EMC1, Cyt-c-p, CG6583, Vps60, RpS7, ogre,
Ntf-2r, CG8066, ND-AGGG, CG5478, Rae1, RpL14, RhoGAP71E, PIG-G, lwr, CG11737, kuk, CG13365, Mdh2, pths, CG9166, Der-1, Acadvl, gcl, anchor, CG6962, RagA-B, qkr58E-2, mxc, Ptx1, CG14764,
ball, ClpX, Kmn2, CG7789, ana2, Nacalpha, nAChRbeta3, Rpn1, Droj2, Map60, tRNA:Ala-CGC-1-3, asRNA:CR44381, CG4239, ck, Nak, CG3662, CG9205, Vps28, Myb, Naus, MESR6, Poc1, Vml, Sting, SrpRalpha,
CG12702, Tif-IA, stil, CG15390, CG31441, CG13384, lncRNA:CR45670, CG10470, VhaSFD, Uhg1, Cul2, Rnf11, Snap25, janA, trc, ATPsynCF6, U2A, CG5880, betaGlu, CG7840, mRF1, CG7137, CG31223, mir-4981, CG13430,
FBgn0037636, Ephrin, CG8569, CG1607, dsd, Ote, CG32263, GstZ1, CG14650, CG2116, Spt6, pre-mod(mdg4)-O, wde, CG42371, Mppe, vap, Spt5, S6KL, MME1, Abcd3, Mbs, RfC3, CG8841, snoRNA:U49:66Da, CG5116,
CG5805, CG6966, Lam, Elp4, Nop17l, TP53INP, P58IPK, CROT, Dredd, CG8950, CheA56a, eIF6, eIF4E1, Psf2, CG43954, CG12321, CG34250, COX7A, sol, CG32262, Paris, CG17129, CG14074, CG45099, kz,
CG32473, NijB, snoRNA:Or-CD11b, CG13380, galla-1, pigs, BHD, CG11807, CG14414, RpL7-like, CG9921, Herc4, Teh1, glu, Su(H), E(bx), Amph, CG7218, CG32579, toy, Lasp, c(2)M, SamDC, Rox8, PolQ,
Uba5, CG1571, Hsdl2, Sec23, Vinc, Gug, Ptp52F, PIG-Wa, asRNA:CR46093, PAN2, enc, CG5180, Nubp2, Pka-R1, tRNA:Tyr-GTA-1-7, CG5327, Tim9a, aux, Ufd4, tHMG1, Cox11, MICAL-like, Ogdh, CG15012, hebe,
Cpes, Ttc19, CG6961, Zip48C, yem, Fkbp12, CG33272, CG7483, CG33217, hyx, ihog, CG7011, PGAP2, Lamtor2, Sec24AB, PlexB, bun, Fdx2, Non2, Syx5, GckIII, Eph, CG15701, Pgant4, e(r),
TBC1D23, mbt, CG32706, CG31998, Galphai, CG11586, CG11927, Hml, CG4820, CG2217, Trm7-32, Faf2, IFT52, CG31678, Kat60, CG13887, CG31041, ppl, spidey, ClpP, ZnT63C, Prosalpha4, Vha16-1, CG4751, CG8833,
CG5800, Nup35, sm, CG17598, muskelin, smash, mei-9, CG7130, CG34213, jar, amrt, Naa30A, galectin, yata, Rbfox1, Mgat2, mRpS18C, ERR, tRNA:Ser-TGA-2-1, Caf1-105, dpr18, MFS16, CG2082, CG4476, HDAC3,
Bap60, Ndfip, tub, SMC2, plu, mei-P26, Trxr1, lncRNA:CR45660, CG9626, slgA, osy, regucalcin, Kank, CG13001, RpS14b, CG1307, hpo, Ilk, CG43293, CG2247, CG7546, CG32483, CG8405, Hmu, UbcE2H,
Mpcp2, Rnp4F, Sec20, hfw, mip120, tok, nxf4, Ndf, phr, Actn, Idh3a, CG8097, Oatp30B, zpg, Glos, Top1, CG3008, Ibf2, Prx2, CG13896, Rpe, U2af38, Rpt6, JhI-21, CG32625,
lncRNA:CR43995, Su(var)2-HP2, Sras, asRNA:CR43809, mth, sqh, CG12929, Mettl2, Mocs2A, Tsp86D, CG6843, FBgn0039450, CG15892, Pka-C1, CG3556, Trmt112, Hrb98DE, NHP2, snoRNA:Or-aca4, tex, Mitofilin, Ctr1A, mino, PolG2, fy,
Top3alpha, ced-6, Miro, CG10026, CG11756, Rab26, snoRNA:Me28S-C3227b, SmB, ave, CG9215, Gbs-70E, Krn, Mgtor, Prosbeta2, sax, CG34203, Asx, Fpgs1, UQCR-11, CG6937, mir-3643, sgll, Ssu72, CG3253, TfIIB,
CR33319, CG10324, CG14440, Ih, CG32599, beat-Ia, CG3626, Cdk7, msb1l, Rab7, CG18130, Vps2, Vha13, CG6153, CG8388, Vps39, DCP2, Mettl4, ric8a, z, Vps15, KdelR, Ripalpha, AstC, sei,
CG7920, ATPCL, cuff, UQCR-C2, Sac1, Arpc2, Hsc70-5, ema, garz, Sans, Dus1, pre-mod(mdg4)-J, Pms2, CG15528, Scgalpha, Lac, CG1529, AGO1, cv, HDAC1, CG42336, Sumo, CG13623, CG2260, asRNA:CR44019,
CG14817, CG3277, CG10413, CG2765, CG3702, Surf6, ncd, Tbp, CG14210, CG8839, AIMP1, mir-279, Taf13, snoRNA:Me28S-A1666a, Polr2H, Zcchc7, Lectin-galC1
